ARF3 (Homo sapiens): relations recorded in MSigDB transcription factor motif sets

ARF3 has its expression controlled by CBFA2T2; CBFA2T3; EGR1; EGR4; ELK1; ESRRA; ETS1; ETV4; GABPB1; GTF3A; HOXA9; IRF1; MAZ; MEIS1; PAX4; POU2F1; PTF1A; RUNX1; RUNX2; RXRA; SF1; STAT1; STAT3; STAT5A; STAT5B.
ARF3 has its expression controlled by TFCP2.